Organism: Rattus norvegicus
Source: Gene Ontology annotations
Aspect: biological process
Evidence codes: IBA biological aspect of ancestor; IDA direct assay; IEA electronic annotation; ISO sequence orthology; ISS sequence or structural similarity

Genes annotated directly (6):
- Napepld (N-acyl phosphatidylethanolamine phospholipase D): acts upstream of or within, ISO | involved in, IBA
- Gde1 (glycerophosphodiester phosphodiesterase 1): acts upstream of or within, ISO | involved in, ISS; IBA; ISO
- Naaa: involved in, IDA PMID:22860206; ISS; IEA; ISO
- Gdpd1 (glycerophosphodiester phosphodiesterase domain containing 1): acts upstream of or within, ISO | involved in, ISS; IBA; IEA; ISO
- Gdpd3 (glycerophosphodiester phosphodiesterase domain containing 3): involved in, IEA; ISO
- Abhd4 (abhydrolase domain containing 4, N-acyl phospholipase B): acts upstream of or within, ISO

GO term: N-acylethanolamine metabolic process
The chemical reactions and pathways involving N-acylethanolamines. An N-acylethanolamine is an ethanolamine substituted at nitrogen by an acyl group.
Identifier: GO:0070291
Synonyms: N-acylethanolamine metabolism; NAE metabolic process; NAE metabolism
Parent terms: is a primary alcohol metabolic process
